# ZNF20 (zinc finger protein 20)

Organism: Homo sapiens
Source: ChEA3 tissue library, lymphatic
Content: genes co-expressed with the factor in samples of this tissue

Co-expressed genes (300):
KCNG4, FAM74A4, MYL10, POLN, MLANA, CSTL1, C20orf144, DTWD2, ZNF835, AC073052.1, WASF4P, TRAPPC2, CEP76, FADS6, RP11-216N14.7, ADAM3A, MRO, SLC9B1, ZNF829, PSPN, CPEB3, MORN3, DMC1, CLVS1, STMN1P1,
NAP1L1P2, CTD-2026D20.3, U47924.6, SFT2D3, PABIR3, CASP14, IMMP1L, VDAC1P4, RP11-228M15.1, PDILT, RP11-548H18.2, RP11-117N2.2, DNAAF8, CBX3P9, RPL36AP48, IGHV1OR15-3, ZDHHC8BP, POLR2CP1, RPL26P19, CTC-329H14.1, MPRIPP1, CTD-2561J22.3, GPR22, RP11-618P17.4, CRIPTOP5,
CBX3P1, TBC1D3JP, MEMO1P1, RP11-397G5.2, BUD13P1, ZFYVE9P1, RPL13AP25, RP11-261C10.8, RP11-326E7.1, FTH1P11, KRT8P31, RP11-46A10.6, TCEAL6, RP11-540D14.8, FABP5P11, UNC93B3, RP13-383K5.4, RP11-536C10.12, PUDPP2, THRAP3P1, RP11-472B18.1, PMP2, HK2P1, OR14K1, RP11-100N21.1,
AC068522.4, FTH1P10, ZNF419, FUT6, FTH1P12, TTC23L, PRRG2, TGIF2-RAB5IF, ACSBG2, NPM1P39, CTBP2P8, PIH1D2, RP4-635A23.4, NPHP1, ZNF208, CRYZL1, PCDHB11, HSP90AB3P, FTH1P20, RP11-32B5.1, ATP8B5P, DISP1, DAPP1, RP11-329A14.1, MS4A6E,
RP11-548K23.11, SLC35D4, EIF3FP3, RBM48, EEF1A1P30, TUBBP2, TM2D1, PCBD2, RP11-583F2.1, GEMIN2, C1orf74, TBX19, C17orf67, ELMOD1, MAB21L1, HNRNPA3P6, SRR, RP11-526A4.1, PPM1E, H2BC19P, IGHV3-62, CNOT2, TMEM106A, AASDH, SNURF,
RALYL, CCDC162P, ADGRF3, CTD-2647E9.1, ACYP1, CCNP, ASB16, RNF216P1, PDE4C, IFI27L1, ZNF614, PIGP, SPP2, PGBD4, WDSUB1, MED31, NUDT17, ABRA, MORF4L1P1, ZNF770, AKAP10, AC108868.3, CLHC1, CAPS2, SLC30A8,
TIMM22, LRFN1, ZFAND4, IMMP2L, ETFBKMT, PRND, TMLHE, DNAJC24, SSR4P1, MYH7B, JHY, TAF9BP1, ADAMTS20, GATC, IL6STP1, KCNK3, CNGA1, ICAM4, RAB4B-EGLN2, RP11-648O15.1, ZNF250, SLC25A45, PSORS1C1, NUDT19, GALK2,
BOLA1, XXBAC-BPG248L24.12, EVI5, RP11-849F2.10, PTCHD1, ZNF514, MND1, PNPLA3, ANP32BP1, CLCN2, AD000671.6, ZBTB43, EXOSC3, C2orf69, NEUROD1, PKD2L1, ZNF620, GABRA2, PABPC1P4, SNX27, ARL11, SNX22, DNLZ, ANKRD20A19P, ZNF782,
PILRA, RP11-887P2.3, DUSP8P5, ZNF324B, ANKUB1, PTRH2, RAD51D, CYP46A1, CTC-487M23.8, RP5-877J2.1, PLEKHD1, TAF8, RNLS, CCDC150, DRAXIN, C15orf62, IGKV3-7, POU5F1B, SLC27A1, TXNDC16, C5orf63, ZNF14, CES4A, NPW, METTL2A,
RP11-80H18.3, SFT2D1, TCAF1P1, MITD1, RNF6, ALG11, ZNF273, PPP1R26P1, PSMG4, FPR2, TMEM170A, NOTO, CCDC157, KGD4, C3orf70, TSPAN13, ZNF786, POC5, TMEM41B, AC016712.1, NPY5R, PPP5D1P, L3MBTL4, PEX11G, KCNS1,
TRIM59, RP11-503N18.5, MEGF10, SLC15A2, SNW1, CNIH4, CDKL1, ROPN1L, HMGB1P39, ZNF554, KCTD6, RP11-809N15.3, SOAT1, GNRHR2, C4orf36, RASAL1, IRAK1BP1, CH17-260O16.1, RPS6P20, CLEC4A, SLC28A2, GPM6A, TMEM80, RBM43, RIPK3,
RAB29, GPR12, SHLD2P1, C2orf42, HDDC3, SYCP3, MR1, RP13-93L13.2, SFXN2, PDCD10, C19orf44, COG8, L2HGDH, DDI2, CFAP97D1, NUDT16L2P, CWC22, GDPGP1, EIF3M, MYRIP, SLC25A53, PROCA1, ZNF490, RP11-346I3.2, AL354828.1
